Gene set: TG(20:2n6/20:5(5Z,8Z,11Z,14Z,17Z)/20:2n6)
Species: Homo sapiens
Database: Harmonizome dataset HMDB Metabolites of Enzymes
Link: http://www.hmdb.ca/metabolites/HMDB53602
Set type: metabolite
Association: protein-metabolite associations by manual literature curation
Measurement: association by literature curation

Genes (34):
APOA1 APOA4 APOA5 APOB APOC3 APOE CD36 CEL CES1 CETP CPT1A CPT1B CPT2 DGAT1 DGAT2 LIPA LIPC LIPE LIPF LIPG LPL MGLL MOGAT1 MOGAT2 MOGAT3
MTTP P4HB PLB1 PNLIP PNLIPRP1 PNLIPRP2 PNPLA3 PNPLA4 SLC27A1
